Organism: Homo sapiens
Source: miEAA, NPInter mature

microRNAs (61):
hsa-miR-1250-5p, hsa-miR-205-3p, hsa-miR-148b-3p, hsa-miR-30a-3p, hsa-miR-593-3p, hsa-miR-4254, hsa-miR-4299, hsa-miR-103a-2-5p, hsa-miR-485-3p, hsa-miR-302e, hsa-miR-3198, hsa-miR-302a-3p, hsa-miR-200a-5p, hsa-miR-30d-3p, hsa-miR-1246, hsa-miR-450b-3p, hsa-miR-335-3p, hsa-miR-587, hsa-miR-330-3p, hsa-miR-302b-3p, hsa-miR-141-3p, hsa-miR-373-3p, hsa-miR-520e-3p, hsa-miR-148a-3p, hsa-miR-1825,
hsa-miR-3182, hsa-miR-365a-3p, hsa-miR-1299, hsa-miR-487a-3p, hsa-miR-6835-3p, hsa-miR-30e-3p, hsa-miR-520f-3p, hsa-miR-769-3p, hsa-miR-3127-5p, hsa-miR-4309, hsa-miR-520c-3p, hsa-miR-326, hsa-miR-3170, hsa-miR-520d-3p, hsa-miR-3167, hsa-miR-4276, hsa-miR-520a-3p, hsa-miR-518c-3p, hsa-miR-218-1-3p, hsa-miR-377-3p, hsa-miR-3065-3p, hsa-miR-512-3p, hsa-miR-548q, hsa-miR-372-3p, hsa-miR-1283,
hsa-miR-152-3p, hsa-miR-516b-3p, hsa-miR-302d-3p, hsa-miR-1237-3p, hsa-miR-520b-3p, hsa-miR-129-5p, hsa-miR-302c-3p, hsa-miR-876-3p, hsa-miR-942-5p, hsa-miR-1290, hsa-miR-133b

microRNA set: ZZZ3
